Organism: Rattus norvegicus
Source: Gene Ontology annotations
Aspect: biological process
Evidence codes: IBA biological aspect of ancestor; IDA direct assay; IEA electronic annotation; ISO sequence orthology; ISS sequence or structural similarity

Genes annotated directly (8):
- Gkap1 (G kinase anchoring protein 1): involved in, ISO
- Gucy2d (guanylate cyclase 2D): involved in, IDA PMID:11580282; IDA PMID:18178149; IBA
- Nppa (natriuretic peptide A): acts upstream of or within, IDA PMID:17951249 | involved in, ISS; IBA; IEA; ISO
- Nppb (natriuretic peptide B): involved in, ISS; IBA; ISO
- Nppc (natriuretic peptide C): acts upstream of or within, IDA PMID:17951249 | involved in, ISS; IBA; IEA; ISO
- Npr1 (natriuretic peptide receptor 1): involved in, IDA PMID:7552344; IBA; IEA; ISO
- Npr2 (natriuretic peptide receptor 2): involved in, ISS; IBA; ISO
- Prkg1 (protein kinase cGMP-dependent 1): involved in, ISO

Genes annotated directly: involved in, IBA (4):
Gucy2c, Gucy2e, Gucy2f, Gucy2g

Complexes and other annotated entities (1):
- ANPR-A receptor complex: involved in, IDA PMID:7552344

GO term: receptor guanylyl cyclase signaling pathway
The series of molecular signals initiated by an extracellular ligand binding to a receptor on the surface of the target cell where the receptor possesses guanylyl cyclase activity, and converts GTP to cGMP upon activation, and ending with the regulation of a downstream cellular process, e.g. transcription.
Identifier: GO:0007168
Synonyms: receptor guanylate cyclase signaling pathway; receptor guanylyl cyclase signalling pathway
Parent terms: is a enzyme-linked receptor protein signaling pathway
